Congenital cataract-anterior segment dysgenesis syndrome
Homo sapiens, Orphanet rare diseases and associated genes

A rare genetic ophthalmic syndrome characterized by congenital progressive posterior cataract (usually bilateral) and anterior segment mesenchymal dysgenesis that can be associated with unilateral or bilateral glaucoma (either congenital or develop at a young age). Some patients may present only with cataracts. Microcornea (sometimes bilateral), corneal opacities including posterior embryotoxon, iris atrophy/iridocorneal adhesions and nystagmus are reported as additional clinical features in some patients.

Identifier: ORPHA:162
Parent terms: is a Syndromic genetic cataract; is a Syndromic cataract

Associated genes (1):
- PITX3 (paired like homeodomain 3): disease-causing germline mutation(s), PMID:9620774
